# GATAD2B (GATA zinc finger domain containing 2B)

Organism: Homo sapiens
Source: ChEA3 tissue library, lung
Content: genes co-expressed with the factor in samples of this tissue

Co-expressed genes (300):
CRTC2, ZNF687, PIP5K1A, HOXC10, SETDB1, ENSA, DENND4B, POGZ, ARNT, SNX27, ILF2, RPRD2, ZSWIM5, TDRKH, CGN, INTS3, BMF, SRP54, BAZ1A, BP-2171C21.6, TARS2, SCAF4, TPCN2, ARID1A, SRRM1,
RBM33, PRORP, CTTN, GOLPH3L, ALK, FOXJ3, PI4KB, CDC42SE1, CDX2, HOXC11, PRKD1, PPFIA1, RTEL1, VPS72, BRMS1L, DROSHA, STRN3, RNF31, POLR2A, KHDC4, SON, SLC39A1, TSLIG3B, HNRNPA2B1, KISS1R,
GSC, EML4, SF3B4, RALGAPA1, CREBBP, SCAF8, H1-0, PRPF3, TET3, MYSM1, TFAP2A, GPHN, FOXA1, RNF144A, ASXL2, GNAT1, SNRNP200, CHTF18, EPN3, KRT78, GGA3, MRPL9, PAK6, CYP1A1, STX16,
WDR70, MCIDAS, LYSMD1, MBIP, RBM15, BP-2171C21.5, EP300, EDC3, UBR4, MFSD6L, ANKHD1, DDX12P, BCL9, SOX13, CDC42BPG, RBM39, LRP5, SAFB, RRM2, PCDHB3, PCDHB17P, RFX5, HES1, EP400, DNAJC21,
SBK1, VPS45, FOXG1, RRP7BP, PRPF38B, CH507-9B2.1, VSIG8, TFAP2C, HOXD11, SNX6, PRRC2A, PSMD4, SYCP2L, CTDSPL2, IFT80, SMARCC2, TNRC18, OR10AE3P, HAPLN2, RAD54L, PRP4K, CALR3, CHTOP, NKX2-3, AL358852.1,
PHACTR4, RPRD1B, PTCD3, PPIL2, PIAS3, RBM19, SETD5, AC005307.3, ACAD9, KIF4B, FOXD2, FAM117A, LRPPRC, RP11-496I2.7, ZNF142, DIDO1, DCAF8, DHX37, RP11-977G19.10, IRF2BPL, GBX2, RP11-49P4.7, FBRSL1, NIPBL, PNN,
FNBP4, SART3, AF131216.1, TUFT1, RP11-22B23.1, ANKRD63, CCND1, SRSF10, NUP214, ATXN7L2, TCHH, TLE3, MAP4K3, SMG7, ANP32E, WDR4, PLXNB2, PITX3, KDM2A, SHANK2, AKAP1, MARK2, CERS2, ARHGEF19, PROSER3,
PKMYT1, AC093838.4, CDH24, RP11-33B1.1, KDM3B, RP11-1021N1.1, MMP17, RNGTT, RP11-475E11.9, RP11-474G23.1, PAXBP1, AC006486.9, ARHGAP5, AURKB, H3C8, RPS27, OAT, VAX2, HNRNPD, HECTD1, FBF1, DBF4B, AC145212.1, TROAP, CCDC142,
TOP3B, NKX2-8, CTB-60B18.22, SEMA3F, NOP9, USP21, DNAJC11, WDR90, THEM4, ZNRF2P3, RCC1, SPRED2, RP11-96L14.8, MIDN, NUP155, BRD4, TRPM2, IQGAP1, TAF4, THUMPD2, PRKDC, PIBF1, H2AC11, TBC1D3, CTD-2139B15.1,
BRME1, EZH2, NOM1, PEX14, SF3A2, TAF13, ABCC10, TRAPPC6B, ATXN1, MBTD1, USP36, FAM222B, ZNF852, RPS6KB2, KCNC3, SINHCAF, PCNT, CANT1, SRGAP2B, KMT2A, UBALD2, PUM2, REV1, ETV3, RP11-109L13.5,
H2BC13, ADGRL1, PHF12, H2BC7, RFC5, PSMB4, OR8B9P, UNCX, CCR10, RNF44, RAD1, H4C5, SRSF2, GRIN1, ATG14, HNRNPU, SAFB2, PCDH20, RP5-862P8.3, TCERG1, MCL1, SFPQ, FZR1, AC141586.5, AC018641.7,
RERE, ARHGAP8, AC006538.4, TMEM259, NUFIP2, NASP, PPIG, MSH2, PMS2P1, HCG4P5, YBX3, BCORL1, THADA, PANK4, LHX5, SPIDR, KLF2P3, ZNF767P, SMG5, THRAP3, AJM1, CEP131, CDK11A, BOLA2P1, EXOC6B
